carbon monoxide binding
Drosophila melanogaster, Gene Ontology annotations

Binding to carbon monoxide (CO).

Identifier: GO:0070025
Synonyms: CO binding
Parent terms: is a small molecule binding
Aspect: molecular function
Evidence codes: IDA direct assay

Genes annotated directly (1):
- Gyc88E (Guanylyl cyclase at 88E): enables, IDA PMID:18044974
